Therapeutic Target Database, clinical trial target

Drugs by highest clinical status
Phase 3: CIPEMASTAT (modulator)
Discontinued in Phase 2: GM6001 (inhibitor)
Terminated: BB-1101 (inhibitor); SC-44463 (inhibitor)
Investigative: Glycinamid (inhibitor); 1-Hydroxyamine-2-Isobutylmalonic Acid (inhibitor); 2-HYDROXYCARBAMOYL-4-METHYL-PENTANOIC ACID (inhibitor); 3-AMINO-AZACYCLOTRIDECAN-2-ONE (inhibitor); 3-(4-Methoxy-benzenesulfonyl)-propane-1-thiol (inhibitor); METHYLAMINO-PHENYLALANYL-LEUCYL-HYDROXAMIC ACID (inhibitor); 2-Thiomethyl-3-Phenylpropanoic Acid (inhibitor); 2-(biphenyl-4-ylsulfonamido)pentanedioic acid (inhibitor); 3-(4-Phenoxy-benzenesulfonyl)-propane-1-thiol (inhibitor); 3-(4-Phenoxy-benzenesulfonyl)-cyclohexanethiol (inhibitor); 3-(4-Methoxy-benzenesulfonyl)-cyclohexanethiol (inhibitor); 4-amino-3-(4-(hexyloxy)phenyl)-4-oxobutanoic acid (inhibitor); Ro-37-9790 (inhibitor); 2-(Biphenyl-4-ylsulfonyl)N-hydroxybenzamide (inhibitor); SL422 (inhibitor); [2-(Biphenyl-4-sulfonyl)phenyl]acetic Acid (inhibitor); N-Hydroxy-2-(4-phenoxy-benzenesulfonyl)benzamide (inhibitor); IK-862 (inhibitor); MMI270 (inhibitor)

Function: Can degrade fibrillar type I, II, and III collagens.
EC number: EC 3.4.24.34
Class: Peptidase
Synonyms: PMNL-CL; PMNL collagenase; Neutrophil collagenase; CLG1
Gene: MMP8
Target: Matrix metalloproteinase-8 (MMP-8)
